NPR1 (natriuretic peptide receptor 1)
Homo sapiens, KEA3, GTEx.coexp library

Content: genes co-expressed with the kinase across GTEx samples

Co-expressed genes (300):
SLC16A4, LTBP2, CYB5R3, PCDHB11, CLIC4, MGP, SOD3, ESYT2, SPAAR, NOX4, ADAMTS15, LRRC32, TBXA2R, CSPG4, EFEMP1, ULK4P2, SNX9, PPIC, NEDD9, ATL3, VEGFB, MMRN2, FERMT2, COL18A1, ID3,
LINC02269, PLSCR4, CYBRD1, LHFPL6, ATP10A, SLC66A1LP, FBLIM1, RAMP2-AS1, TGFBR2, PABPC4L, ITGB5, CYTH3, PROCR, KIF7, FGF13-AS1, MSC-AS1, ECM2, COL21A1, AIFM2, IGFBP7, CIDEA, TNS2, ADAMTS10, PROS1, RAMP2,
ARHGEF15, ANO6, PDGFC, MIR497HG, LINC01449, OGN, GARRE1, PPARG, TRARG1, PCOLCE2, NPR2, EVC2, RDH5, CLMAT3, KCNK17, PTGIR, FGFR1, SLC19A3, ERG, DIPK2B, PRXL2C, LINC02202, OR7E2P, COL4A2, TMEM109,
HOXB-AS1, FMOD, NOTCH4, NAV1, RBMS2, TINAGL1, CASC18, LIPE, STAT5A, TSPAN4, C1QTNF8, ARHGEF17, AEBP1, GLIS2, PRKG1, CD151, MMP23B, PPP1R14A, PID1, SPRY4, RRAS, PCDHB7, NGF, RBMS3, CRISPLD1,
MYH9, ADRA1B, SNAI1, GABRR1, TLN1, OMD, CD300LG, FADS3, POGLUT3, CAVIN1, CACTIN-AS1, FOLR2, DCUN1D3, MFAP4, LGR6, PCDHB8, LINC01852, LTBP1, SLC12A4, TNFRSF11B, CAVIN3, CD302, BGN, ITGA11, RGS3,
PTGIS, COL14A1, PLS3, COL4A1, PCSK5, TMEM255B, TMEM204, LVRN, SPSB1, GINM1, ADIPOQ, MYLIP, ITGA7, PTGER3, EXT1, PXDN, REM1, TMEM47, THBS2, GOLGA8H, L3HYPDH, TMEM43, CDH13, FAM241A, TNFSF12,
YAP1, EPS8, FAM180A, VCAN, PDGFD, MEDAG, FOXC1, C1QTNF1, CAV2, C1QTNF2, FMO2, SMOC2, EHD2, SRPX, ROCK2, PEAR1, ITGB1, LOXL1, VWF, ITGA9, MAN2B2, TMEM35B, SUN2, PDGFRB, COPZ2,
PLIN1, WTIP, GJA4, ELN, MOCS1, LDLRAD2, PTPRM, HSPG2, FBLN5, ST6GAL2, CMKLR1, SUSD5, RTL8B, DLC1, ZNF385D, AQP1, SLC27A3, OSR1, NXPH3, CD93, TIE1, PCDHB12, VKORC1L1, CASP12, GSN,
SEMA3G, FRZB, LINC02398, EOGT, PLXDC2, CPXM2, STK38L, SULF1, DOCK11, TPH1, PRDM6, THSD7B, PNPLA2, SESTD1, GRK5, ESD, HID1-AS1, SCARF2, PXDC1, ANTXR1, TCF7L1, RSU1, RAI2, HRCT1, MYO1D,
WWP2, PLEKHG2, EVA1C, HAUS7, LDLRAD4-AS1, SRPX2, KCNK15, CALHM2, ASPN, MFGE8, ADRA2C, HMCN1, CALHM5, ADAMTSL3, CHSY3, MYO1C, HAPLN3, FZD4, ENG, GLT8D2, ADGRL4, PLXNA4, FIBIN, FGD5, PTPRG,
MRAP2, MEGF6, LDOC1, COL4A2-AS1, TIMP4, C1QTNF5, FILIP1L, BTNL9, AOC3, CIDEC, PRELP, LRP5, SYDE1, RAB34, PLPP1, DCHS1, IGFBP2, MAP7D3, ANO1, LINC02237, OSTM1, ADH1B, CRIM1, AQP7, SERPING1,
TIMP2, ESAM, SH3RF3, PCDHB9, TMEM135, LEPROT, C1orf54, ZBED3, LTBP3, MYH10, CRTAP, DIAPH2, APBB2, CCDC107, EBF1, COL8A2, KCTD10, ITGA8, ESYT1, PLXND1, PKD2, SLC25A34-AS1, BMP1, ITGA10, CMAHP
